Organism: Homo sapiens
Source: miEAA, NPInter precursor

microRNAs (3):
- hsa-mir-320a
- hsa-mir-30c-1
- hsa-mir-137

microRNA set: MPI
